# C14orf79

Organism: Homo sapiens
Source: miEAA, NPInter mature

microRNAs (10):
- hsa-miR-196b-3p
- hsa-miR-33a-3p
- hsa-miR-874-3p
- hsa-miR-34c-5p
- hsa-miR-34a-3p
- hsa-miR-370-3p
- hsa-miR-151a-3p
- hsa-miR-449b-3p
- hsa-miR-33b-3p
- hsa-miR-449a
